Organism: Mus musculus
Source: DoRothEA, low-confidence levels D and E
Confidence scale: A (highest, curated) to E (lowest, predicted from motifs or co-expression)

Confidence E, positive mode of regulation (379):
Rptn, Muc16, Atoh1, Defa24, Syce3, Apoa5, Prr9, Actrt2, Hcrt, Prss21, Defa32, Adam29, Fezf2, Spaca1, 5430401F13Rik, Foxa2, Rbmxl2, Drc7, Foxl2, Ceacam9, Sohlh1, Lypd4, Pdha2, Krtap3-2, Fmr1nb,
Ttll2, Ccdc187, Slc17a6, Defa29, Ms4a6c, Morn5, Klk1b11, Rsph6a, 4933402J07Rik, Kash5, Ddx4, Cyp4f40, Ggt1, Odam, Ugt3a1, Trpm1, Cetn1, Spaca4, Neurod6, Adgrg7, Pdilt, Dgkk, Odf1, Defb36, Klk1b21,
Bpifb2, Tbc1d21, Pth, Zic5, Defa28, Bpifa1, Afm, Cyp24a1, Capza3, Atp6v0a4, Krtap1-5, Frmpd2, AY761185, Slco1b2, Ccdc70, Ngb, 4930558K02Rik, Defa17, Kif2b, Plcz1, Serpina11, Uroc1, Cby2, Akr1d1, Rnf17,
Cblif, Pgk2, Pglyrp4, Gtsf1l, Krtap8-1, Khdrbs2, Tex101, Defa31, Hoxc11, Krt33a, Spink4, Pmch, Tex38, Defa39, Galntl5, Bpifa3, Cacng2, Ms4a15, Sis, Defa22, Lelp1, Znrf4, Mbl2, Nxph1, Defa36,
Cylc1, Bpifc, Abcc12, Trim15, Chil3, Defa42, Ccdc185, Tex15, Agxt2, Mt4, Tktl2, Garin3, Zbbx, Irgc, Cylc2, Klk1b5, Klk12, Six6, Ppp3r2, Wnt7a, Igfl3, 4930524B15Rik, Nupr2, Gabrq, Serpina7,
Fam25a, Ugt1a9, Krt75, Apof, Akp3, Adrb3, Cabs1, 1700113H08Rik, C8a, Spata31d1c, Sppl2c, Msmb, Arl14, Otx2, Srd5a2, Myh8, Dnajb8, Creb3l3, Akap4, Spata31d1b, Csn3, Chrna2, Lhx3, Marchf11, Chct1,
Klk1b3, Ttc29, Adgb, Chia1, Tuba3a, Nr0b1, Tnp1, Spmip9, Rnf223, Defa27, Alppl2, Bod1, Otos, Cyp4f14, Tm4sf5, Krtap3-3, Krtap4-7, Zic3, Ankrd34b, Barhl2, Slc30a10, Cimip4, Krt31, Ms4a6b, Slc2a2,
Isx, Prodh2, Defa25, Zpbp2, Spata3, Htr5a, Gata4, Tekt1, Ddi1, Il1f9, Defa20, Dmrtb1, Ins2, Nutm1, Klk1b26, Klk1b1, Tlx1, Spaca7, Defa33, Bnip5, Serpina6, CK137956, Dazl, Brdt, Defa23,
Chil4, Actl9, Sstr3, Igfbp1, Apoh, Svs3b, Alpi, Slc22a6, Slc10a2, Ugt2a3, Hoxb13, Lrrc10, Hmgb4, Tbr1, Unc93a, Mmd2, Chil5, Ahsg, Cnga3, Fetub, Klk1, Crh, Ms4a3, Semg1, Krt35,
Guca1a, Crisp2, Chil6, Gk2, Clrn3, Serpinb11, Pax2, Garin5b, C8b, Tmem270, Tmprss11e, Slc6a19, Atp12a, Defa38, F9, Krt33b, Spata19, Pdyn, Krtap5-2, Spata31d1d, Saa4, F2, Gh, Dll3, Ugt1a8,
Tmem72, Syngr4, Svs3a, Cd5l, Lemd1, Spmap2, Cpn1, Pglyrp2, Fam181a, Defa34, Defa40, Nkx2-2, Pdcl2, Gng13, Defa2, Adam2, Defa30, Dmrt1, Spaca3, Ms4a12, Rit2, Slc17a4, Uncx, Zpbp, Cstdc2,
Krtap11-1, Hdgfl1, Ugt3a2, Cyp4f15, Gkn2, Il36a, Defa5, Unc93a2, Umod, Tcl1, Krt73, Prm2, Fshb, Barhl1, Defa21, Mybph, Rnf151, Actl7b, Klk1b24, Defa41, Ceacam15, Iqcf1, Aqp12, Fscb, Avp,
BC048671, Marchf4, Ubqln3, Actl7a, Ugt1a10, Trpd52l3, Cst9, Krt82, Krtap3-1, Tbata, Krt32, Papolb, Shcbp1l, Tex55, Otop2, Adad1, Ccdc33, Slco6c1, Spem1, Defa3, Ccer1, Ppp1r17, Gc, Hoxa13, Gapdhs,
BC051142, Prr30, Olfm3, Ins1, Awat2, Nr1h4, Rpl10l, Spata31d1a, Rfx4, Krt34, Paqr9, Sntg1, Klk1b27, Hao1, Defa37, Apcs, Spink2, Slc25a31, Nkx2-3, Deup1, Ms4a8a, Apoc3, Fam216b, Bpifa5, Defa43,
Fate1, Slco6d1, Hoxd13, Muc17, Klk1b22, Banf2, Klk1b4, Gpr6, Klk1b16, Crisp1, Defa26, Ccdc42, Nr0b2, Spata16, Tex44, Defa35, Ms4a6d, Cimip1, Sycn, Padi3, Slc5a8, Guca2b, Adam30, Klk1b8, Tmco5a,
Klk1b9, Spem2, Myod1, Crisp3

Transcription factor: Dmrtc2 (doublesex and mab-3 related transcription factor like family C2)
